Curated Gene Ontology annotations of one organism
Evidence codes: ISS sequence or structural similarity

extracellular region (cellular component, GO:0005576)
- P0DQS7 (Nemertide alpha-5): located in, ISS
- P0DQS5 (Nemertide alpha-3): located in, ISS

Organism: Ramphogordius pseudolacteus
